Positive Regulation of Growth (GO:0045927)
Homo sapiens, Enrichr library GO Biological Process 2026

Set type: genes annotated to a Gene Ontology biological process
Resource: http://www.geneontology.org/

Genes (79):
- ACSL4 (acyl-CoA synthetase long chain family member 4)
- ADAM10 (ADAM metallopeptidase domain 10)
- ADAM17 (ADAM metallopeptidase domain 17)
- AGR2 (anterior gradient 2, protein disulphide isomerase family member)
- AKAP6 (A-kinase anchoring protein 6)
- AKT1 (AKT serine/threonine kinase 1)
- ARMC10 (armadillo repeat containing 10)
- ARMC12 (armadillo repeat containing 12)
- BCL2 (BCL2 apoptosis regulator)
- BRAT1 (BRCA1 associated ATM activator 1)
- CDC42 (cell division cycle 42)
- CDKN2AIP (CDKN2A interacting protein)
- CEP43 (centrosomal protein 43)
- CIB1 (calcium and integrin binding 1)
- CRK (CRK proto-oncogene, adaptor protein)
- CSNK2A1 (casein kinase 2 alpha 1)
- CSNK2A3 (casein kinase 2 alpha 3)
- CXCL16 (C-X-C motif chemokine ligand 16)
- DDX3X (DEAD-box helicase 3 X-linked)
- DDX49 (DEAD-box helicase 49)
- DERL2 (derlin 2)
- DNPH1 (2'-deoxynucleoside 5'-phosphate N-hydrolase 1)
- EGFR (epidermal growth factor receptor)
- EIF4G1 (eukaryotic translation initiation factor 4 gamma 1)
- EIF4G2 (eukaryotic translation initiation factor 4 gamma 2)
- ERBB2 (erb-b2 receptor tyrosine kinase 2)
- EXOSC2 (exosome component 2)
- EXOSC4 (exosome component 4)
- EXOSC9 (exosome component 9)
- H3-3A (H3.3 histone A)
- H3-5 (H3.5 histone)
- HDGFL2 (HDGF like 2)
- HEMK2 (HemK methyltransferase 2, ETF1 glutamine and histone H4 lysine)
- HPN (hepsin)
- HYAL1 (hyaluronidase 1)
- IL2 (interleukin 2)
- INO80 (INO80 complex ATPase subunit)
- INS (insulin)
- INSR (insulin receptor)
- KLHL22 (kelch like family member 22)
- LEP (leptin)
- LGI1 (leucine rich glioma inactivated 1)
- MAPKAP1 (MAPK associated protein 1)
- MFSD2A (MFSD2 lysolipid transporter A, lysophospholipid)
- MLST8 (MTOR associated protein MLST8)
- MMP14 (matrix metallopeptidase 14)
- MTOR (mechanistic target of rapamycin kinase)
- MTPN (myotrophin)
- NCBP1 (nuclear cap binding protein subunit 1)
- NRG1 (neuregulin 1)
- PABIR1 (PP2A Aalpha (PPP2R1A) and B55A (PPP2R2A) interacting phosphatase regulator 1)
- PLCB1 (phospholipase C beta 1)
- PPM1F (protein phosphatase, Mg2+/Mn2+ dependent 1F)
- PRR5 (proline rich 5)
- PRSS2 (serine protease 2)
- PSMD10 (proteasome 26S subunit, non-ATPase 10)
- RFTN1 (raftlin, lipid raft linker 1)
- RICTOR (RPTOR independent companion of MTOR complex 2)
- RPS6KA1 (ribosomal protein S6 kinase A1)
- RPS6KA3 (ribosomal protein S6 kinase A3)
- RPTOR (regulatory associated protein of MTOR complex 1)
- S100A8 (S100 calcium binding protein A8)
- S100A9 (S100 calcium binding protein A9)
- SDCBP (syndecan binding protein)
- SFRP1 (secreted frizzled related protein 1)
- SFRP2 (secreted frizzled related protein 2)
- SLC25A33 (solute carrier family 25 member 33)
- SLC44A4 (solute carrier family 44 member 4)
- SPHK1 (sphingosine kinase 1)
- SUPV3L1 (Suv3 like RNA helicase)
- TAF9B (TATA-box binding protein associated factor 9b)
- TEAD1 (TEA domain transcription factor 1)
- TGFB2 (transforming growth factor beta 2)
- TGFBR1 (transforming growth factor beta receptor 1)
- TRIM32 (tripartite motif containing 32)
- WFS1 (wolframin ER transmembrane glycoprotein)
- YAP1 (Yes1 associated transcriptional regulator)
- ZNF639 (zinc finger protein 639)
- ZPR1 (ZPR1 zinc finger)
